type 1 melanin-concentrating hormone receptor binding
Gallus gallus, Gene Ontology annotations

Binding to a type 1 melanin-concentrating hormone receptor.

Identifier: GO:0031777
Parent terms: is a melanin-concentrating hormone receptor binding
Aspect: molecular function
Evidence codes: IBA biological aspect of ancestor

Genes annotated directly (1):
- PMCH (pro-melanin concentrating hormone): enables, IBA
